Oval face
Homo sapiens, Human Phenotype Ontology gene annotations

A face with a rounded and slightly elongated outline.

Identifier: HP:0000300
Synonyms: Oval facial shape; Oval facies
Parent terms: is a Abnormal facial shape

Genes with this phenotype in their diseases (19):
- ADARB1 (adenosine deaminase RNA specific B1): neurodevelopmental disorder with hypotonia, microcephaly, and seizures (OMIM:618862, 1/4)
- ATXN7L3 (ataxin 7 like 3): Harel-Tora neurodevelopmental syndrome (OMIM:621377, 1/1)
- B3GALT6 (beta-1,3-galactosyltransferase 6): spondyloepimetaphyseal dysplasia with joint laxity, type 1, with or without fractures (OMIM:271640)
- CASK (calcium/calmodulin dependent serine protein kinase): syndromic X-linked intellectual disability Najm type (OMIM:300749)
- CNTN1 (contactin 1): Compton-North congenital myopathy (OMIM:612540)
- EBF3 (EBF transcription factor 3): hypotonia, ataxia, and delayed development syndrome (OMIM:617330, 1/3)
- EXOC2 (exocyst complex component 2): neurodevelopmental disorder with dysmorphic facies and cerebellar hypoplasia (OMIM:619306, 1/3)
- HYOU1 (hypoxia up-regulated 1): granulocytopenia with immunoglobulin abnormality (OMIM:233600, 1/1)
- MAU2 (MAU2 sister chromatid cohesion factor): Cornelia de Lange syndrome 7 (OMIM:621570, 1/9)
- NFIX (nuclear factor I X): Malan overgrowth syndrome (ORPHA:420179, frequent)
- PTBP1 (polypyrimidine tract binding protein 1): STAD syndrome (OMIM:621495, 9/26)
- PUF60 (poly(U) binding splicing factor 60): 8q24.3 microdeletion syndrome (ORPHA:508488, occasional)
- SH2B1 (SH2B adaptor protein 1): Distal 16p11.2 microdeletion syndrome (ORPHA:261222, very frequent)
- SLC25A12 (solute carrier family 25 member 12): developmental and epileptic encephalopathy, 39 (OMIM:612949, 1/2)
- SOX18 (SRY-box transcription factor 18): hypotrichosis-lymphedema-telangiectasia-renal defect syndrome (OMIM:137940)
- SPEN (spen family transcriptional repressor): Radio-Tartaglia syndrome (OMIM:619312, 2/32)
- SPTBN1 (spectrin beta, non-erythrocytic 1): developmental delay, impaired speech, and behavioral abnormalities (OMIM:619475, 1/29)
- TP63 (tumor protein p63): ankyloblepharon-ectodermal defects-cleft lip/palate syndrome (OMIM:106260)
- TSPEAR (thrombospondin type laminin G domain and EAR repeats): ectodermal dysplasia 14, hair/tooth type with or without hypohidrosis (OMIM:618180, 5/5)
